# NALM6

Organism: Homo sapiens
Source: Harmonizome dataset CCLE Cell Line Gene Mutation Profiles
Set type: cell line
Association: gene-cell line associations by mutation of gene in cell line
Measurement: gene mutation by hybrid capture sequencing

Genes (242):
NIPBL, TP63, BCAR1, SCARA5, PRKDC, LDHA, BAP1, GRIA3, COL14A1, CDH2, CTBP2, FBLN5, ATIC, TLN1, HAPLN1, NRAS, CACNB2, SMARCA4, ABCA3, RIPK4, CDH11, HSPB8, NUDT10, PTEN, KDM5A,
RALBP1, PTPRT, NR1H2, WNK1, FNBP1, BRIP1, KTN1, RPS6KA5, SH3GL1, EPHA6, EGFR, MLLT6, PML, PTPRC, MAPKAPK3, ADAM28, TP53BP1, MYH9, ALPK1, PTPRU, HIF1A, HNF1A, LHFPL6, GUCY2C, DIP2C,
MAST4, PGGT1B, GCNT2, NCAM1, NSD3, GUCY1A2, RUNX1, KLK7, FOXP1, TMEM123, FCRL4, ARHGEF10, GAK, CDK11B, NEK10, STAT5A, RARA, ILK, PALB2, NEK2, BAX, MYH1, MAP3K9, MTOR, BTG1,
ADAMTS18, MAP2K6, EPHB6, PIK3C3, GTSE1, CNTRL, CLTCL1, WEE2, ROBO2, KMT2C, GRK5, CIT, INPP4B, MET, EPHA4, KAT7, BRDT, LRP2, ELK1, BRSK2, FLNC, NF2, ERN2, CDK19, PRKD1,
PIK3CG, HSP90B1, MLH1, CSNK1G3, SUFU, ARHGAP29, ROBO1, PAX3, MUTYH, TTBK1, ITGA10, PAK3, BCL11B, KALRN, RBL1, EIF2AK4, NACA, MYH11, CCN3, RASGRF1, PCM1, ERBB2, FLNB, MAPK4, DYRK1A,
AIFM3, RRM2, BRCA2, MAP3K4, APC, CARD10, NUP214, BCL9, BCL6, UNC79, NTSR1, HERC2, OBSCN, ZBTB16, MSH3, MAF, NCOA3, ASTN1, SMAD7, HECW1, NPR1, PDCD11, MN1, FHIT, FBN2,
TCF21, MAP3K1, CPAMD8, HDLBP, STK17A, TLR4, CASP7, TLE1, MPL, SLC22A15, SOX10, PDIK1L, LRP1, FANCD2, ITGA7, PDE4DIP, EXT2, ULK1, CHEK2, MTCL1, NFATC1, CREBBP, GATA1, PIK3CB, MAP3K14,
ADAMTS20, TG, FMN2, TNKS2, VCPIP1, NUP98, MCF2, ABCC4, LRRC2, USP6, EP300, DPYD, WNT1, MAML3, LAMA1, EPHA10, ZAP70, COL1A1, RXRA, NOS3, STK31, ITGB1, STK3, EIF4E, BCR,
CATSPERB, TFDP1, ITPR2, TAOK3, RAPGEF2, NTRK3, AFDN, MAP3K20, PAK1, PIP4K2A, STK32A, HOXD13, DST, DNMT1, LRRK1, NEK3, RPS6KL1, FLI1, FSCB, PTCH2, LMTK2, DAPK2, PHIP, CSMD3, WDHD1,
ESR2, SPEN, FUS, SACS, IRS1, RECQL4, AKAP12, HDAC6, HIPK4, TTN, PIK3C2G, VEGFC, LRP6, SORL1, WNK2, INSR, TRPS1
